GO term: U2-type prespliceosome assembly
Species: Xenopus laevis
Database: Gene Ontology annotations
Description: The aggregation, arrangement and bonding together of a set of components to form an U2-type prespliceosome.
Identifier: GO:1903241
Synonyms: major prespliceosome assembly; major prespliceosome formation; U2-type prespliceosome formation
Parent terms: is a spliceosomal complex assembly
Aspect: biological process
Evidence codes: ISS sequence or structural similarity

Genes annotated directly (1):
- ddx42.L (DEAD-box helicase 42 L homeolog): acts upstream of or within, ISS
